# BIOCARTA_IL6_PATHWAY

Organism: Mus musculus
Source: MSigDB 2026.2.Mm, BioCarta pathways

IL 6 signaling pathway. Interleukin-6 (IL-6) is a cytokine that provokes a broad range of cellular and physiological responses. In addition to playing a role in inflammation and hematopoiesis, IL-6 is involved in other processes such as neuronal differentiation and bone loss. To produce these effects IL-6 signals through a receptor composed of two different subunits, an alpha subunit that produces ligand specificity and gp130, a receptor subunit shared in common with other cytokines in the IL-6 family. Binding of IL-6 to its receptor initiates cellular events including activation of JAK kinases and activation of ras-mediated signaling. Activated JAK kinases phosphorylate and activate STAT transcription factors, particularly STAT3, that move into the nucleus to activate transcription of genes containing STAT3 response elements. The ras-mediated pathway, acting through Shc, Grb-2 and Sos-1 upstream and activating Map kinases downstream, activates transcription factors such as ELK-1 and NF-IL-6 (C/EBP-beta) that can act through their own cognate response elements in the genome. These factors and other transcription factors like AP-1 and SRF (serum response factor) that respond to many different signaling pathways come together to regulate a variety of complex promoters and enhancers that respond to IL-6 and other signaling factors.

Members (22):
- Cebpb (CCAAT/enhancer binding protein beta)
- Csnk2a1 (casein kinase 2, alpha 1 polypeptide)
- Csnk2a2 (casein kinase 2, alpha prime polypeptide)
- Elk1 (ETS transcription factor ELK1)
- Fos (Fos proto-oncogene, AP-1 transcription factor subunit)
- Grb2 (growth factor receptor bound protein 2)
- Hras (Hras proto-oncogene, GTPase)
- Il6 (interleukin 6)
- Il6ra (interleukin 6 receptor, alpha)
- Il6st (interleukin 6 signal transducer)
- Jak1 (Janus kinase 1)
- Jak2 (Janus kinase 2)
- Jak3 (Janus kinase 3)
- Jun (Jun proto-oncogene, AP-1 transcription factor subunit)
- Map2k1 (mitogen-activated protein kinase kinase 1)
- Mapk3 (mitogen-activated protein kinase 3)
- Ptpn11 (protein tyrosine phosphatase, non-receptor type 11)
- Raf1 (Raf1 proto-oncogene, serine/threonine kinase)
- Shc1 (src homology 2 domain-containing transforming protein C1)
- Sos1 (SOS Ras/Rac guanine nucleotide exchange factor 1)
- Srf (serum response factor)
- Stat3 (signal transducer and activator of transcription 3)
